Gene list: GATA2 21571218 ChIP-Seq MEGAKARYOCYTES Human
Species: Homo sapiens
Database: Enrichr library ChEA 2022
Study: PMID:21571218
Set type: target genes near binding peaks of a transcription factor in ChIP experiments
Resource: https://maayanlab.cloud/chea3/

Genes (911):
AAGAB, AASS, ABCB11, ABCC1, ABCG1, ABCG5, ABHD5, ABHD6, ABLIM2, ACOT7, ACOX3, ACSBG2, ACSL6, ACSS1, ACTA1, ACTBL2, ACTL7B, ACTN4, ACTR2, ACY1, ADAM11, ADAR, ADARB1, ADCK1, ADM,
ADNP2, ADORA3, AFAP1, AFAP1L2, AFF3, AGAP3, AGPAT2, AGPAT3, AGXT, AHNAK, AHRR, AK7, AKAP10, AKIRIN2, AKNAD1, ALAS1, ALKBH1, ALLC, AMN1, ANGPT4, ANKLE2, ANKRD33B, AP1M1, AP2A2, APBB2,
APOD, ARHGAP12, ARHGAP26, ARHGEF10L, ARHGEF18, ARHGEF19, ARHGEF3, ARMC5, ARMC9, ARSA, ART1, ART3, ASCC2, ASS1, ATF6, ATP10A, ATP1B1, ATP4A, ATP6V0E1, ATP8B2, AUH, B3GNT2, B3GNT7, BACH2, BAGE,
BAGE3, BAHCC1, BARHL2, BCL10, BCOR, BEND7, BID, BLM, BNIP3L, BOD1, BPTF, BRD3, BRI3, BSN, C1GALT1, C1QTNF9, CACNA1C, CACNA1G, CACNA1H, CACNA2D2, CACNB2, CACNG6, CADM3, CALM1, CALM2,
CAMK4, CAP2, CAPG, CAPN10, CAPN13, CASZ1, CCDC12, CCDC91, CCM2, CCND3, CCNG2, CCR7, CCT8L2, CD2, CD248, CD44, CD58, CD99, CDC14A, CDC23, CDC27, CDH23, CDKN1A, CDKN2AIP, CDKN3,
CDYL, CEBPB, CEP290, CHCHD5, CHD3, CHERP, CHID1, CHPT1, CHRM4, CHRNA2, CHRNA9, CHST11, CIT, CLDN10, CLEC17A, CLGN, CLIC4, CLIP3, CLK4, CLU, CMKLR1, CMPK2, CNPY3, COG4, COG6,
COL18A1, COL23A1, COLEC11, COTL1, CPEB4, CPNE2, CPOX, CPSF4L, CRBN, CRHR1, CRIP1, CRLF2, CROCC, CRTC3, CRY2, CRYBA4, CSF2RA, CSF2RB, CSGALNACT1, CSMD1, CTDP1, CTTNBP2, CUL2, CXCL12, CXCL2,
CXXC5, CYB561, CYLD, CYP27B1, CYP2E1, CYP4F2, CYP51A1, DAPK2, DBI, DCAF16, DCHS1, DCTN4, DCTN6, DDIT4, DDX41, DDX59, DEFB1, DEFB115, DEGS1, DENND3, DENND4A, DGCR6, DGKA, DGKD, DGKZ,
DHCR24, DHRS1, DHRS7B, DHX32, DIO3, DIP2C, DLC1, DLG1, DLG4, DLGAP1, DLK1, DLL1, DNAJB12, DNAJB2, DNAJB8, DNMT3A, DOCK5, DOCK6, DPP6, DPY19L3, DRC8, DRD4, DSCAML1, DTNBP1, DUSP10,
DUSP2, DUSP22, DUSP7, DUSP8, DYDC2, DYNLL1, DYSF, E2F2, E2F3, EDARADD, EEF1A1, EEFSEC, EFCAB8, EFHD2, EFNA5, EHBP1, EHD1, EIF2AK3, EIF2AK4, EIF4ENIF1, ELF4, ELMOD2, ELOVL5, ELOVL6, EML4,
EML6, ENKUR, ENTPD5, EPC1, EPCAM, EPHA10, EPHA2, EPHX2, EPM2AIP1, EPPK1, EPS8, ERICH1, ERRFI1, ESPN, EVC2, EVL, EXD3, EXOC7, EXOG, EXOSC2, FADS2, FADS6, FAIM2, FAM110A, FAM120B,
FAM124B, FAM149A, FAM193B, FAM20B, FANK1, FAR2, FBLN2, FBRSL1, FBXO25, FBXO28, FCHSD2, FGD3, FGF23, FGF6, FGFR3, FGR, FIS1, FLCN, FLI1, FOS, FOXK2, FRG1, FRG2, FRG2C, FSTL4,
FUNDC2, FURIN, FUT8, GADD45G, GALNT10, GALNT14, GALNT2, GAR1, GAS6, GATA1, GATA2, GATA4, GATA5, GATA6, GATAD2A, GATAD2B, GCNT2, GDAP1, GDF10, GDF6, GFOD1, GFRA3, GGA3, GINS3, GMPR,
GNA12, GNAI1, GNAQ, GNB1L, GNG7, GOLGA3, GOLGB1, GPHN, GPN3, GPR135, GPR137B, GPR26, GPR39, GPR6, GPRIN1, GPRIN2, GPX1, GRID1, GRK6, GSC2, GSDMD, GSR, GSTA4, GTF2IRD2B, HAUS5,
HCFC2, HDAC11, HDAC7, HELT, HES1, HES5, HINT1, HIRA, HIVEP1, HK1, HLTF, HMG20B, HMGB2, HMGN2, HNRNPL, HOXB4, HPCAL4, HPSE2, HR, HRH3, HSP90AA1, HSPH1, HTR3C, HTR3E, HTR4,
HTT, HYDIN, ICAM4, ICAM5, ID3, IDE, IDS, IER5, IFI44, IFI6, IFIT2, IFNA14, IFNA5, IGF1R, IGF2R, IGFBP3, IGSF3, IGSF9B, IKZF1, IL12B, IL13, IL16, IL3, IL32, IL6R,
IL9R, INF2, ING2, INPP1, INSIG1, INSM2, IPO7, IQCB1, IQCE, IRF8, ISG20L2, ISOC2, ISYNA1, ITGA7, ITGA8, ITGA9, ITGAM, ITGB5, ITPK1, ITPR1, IYD, JAK2, JMY, JUN, KCNIP2,
KCNJ12, KCNJ9, KCNQ1, KCNS2, KDM1A, KDM4B, KDM5B, KDM6B, KHDRBS1, KIAA1549, KIF14, KLC2, KLF10, KLF2, KLF9, KLHDC7A, KNDC1, KRAS, KREMEN1, KSR1, LACRT, LAMP1, LASP1, LAX1, LBX2,
LCMT2, LCNL1, LCOR, LCORL, LDLRAD3, LEP, LETM1, LFNG, LHX6, LIPA, LMBR1L, LMF1, LMNA, LMX1A, LMX1B, LONRF2, LPCAT1, LRFN2, LRIG2, LRP12, LRP8, LRRC27, LSM14B, MACROD1, MAD1L1,
MAD2L1BP, MAMDC2, MAN2B1, MAN2B2, MAP1A, MAP2K2, MAP2K3, MAP3K3, MAP3K5, MAPKAPK3, MAPRE2, MARK4, MAT2A, MATN1, MBLAC2, MC2R, MCF2L2, MCM3, MED15, MEF2D, MEGF6, MEPE, METTL6, MFSD1, MGLL,
MICAL2, MMEL1, MMP10, MMP2, MMP8, MNDA, MNT, MRPS27, MSI2, MTHFS, MTOR, MTSS1, MUC2, MUC20, MUC6, MXI1, MYH13, MYH9, MYL10, MYO18A, MYO5B, MYO9B, MYOM2, MYT1L, NARF,
NAV2, NBPF1, NBPF10, NCAPG, NCDN, NCF4, NDUFB7, NEUROD2, NF2, NFE2, NFKBIB, NFYB, NHSL1, NHSL3, NID1, NINJ1, NIPSNAP1, NKD2, NLRC5, NOBOX, NOS1, NOS3, NPBWR1, NPDC1, NPEPPS,
NPHP4, NPTX1, NRXN2, NSUN6, NTM, NTN1, NUP210, OBSCN, OLFM2, ONECUT3, OPRL1, OR1J1, OR1K1, OR4C46, OR4F16, OR4F21, OR6N2, OSBPL2, OXNAD1, OXTR, P2RX4, P2RY2, PAQR8, PARN, PARVB,
PBX1, PCBD2, PCBP3, PCDH1, PCK2, PCSK5, PCSK6, PDCL, PDCL3, PDE4DIP, PDE9A, PEX10, PEX16, PGBD2, PHF5A, PHRF1, PIAS4, PIK3AP1, PIP5K1B, PKP1, PLB1, PLCB2, PLCG2, PLCH2, PLIN4,
PLIN5, PLTP, PLXDC2, PLXNA1, PM20D1, PNMA2, PNMT, PNOC, POLA1, POLG, POLR3GL, PPFIBP2, PPIE, PPP1R3A, PPP1R9B, PPP2R2A, PPP2R3B, PRCC, PRKCB, PRKCQ, PRKRIP1, PRLHR, PRMT2, PRPF6, PRPSAP2,
PSD2, PSD4, PSMD14, PSMD2, PSMD3, PSMG1, PSPC1, PSPH, PTAFR, PTGDR, PTGR2, PTGS1, PTH2, PTP4A2, PTPN6, PTPRF, PTPRK, PTPRN2, QPCT, RAB11A, RAB1A, RAB27B, RAB33A, RAB6B, RABEP1,
RAD50, RAPGEF5, RARRES1, RASA3, RASGRP4, RBM15, RBM27, RBM28, RBPMS, RCAN3, REST, RFC1, RFX1, RFX2, RFX3, RGS3, RHOH, RHPN1, RNASE1, RNASE3, RNASE7, RNASE8, RNASET2, RNF138, RNF145,
RNF170, RNF187, RNF2, RNF213, RNF217, RNF220, RNF6, RNGTT, RPH3AL, RPL29, RPS24, RPS6KA1, RPUSD4, RREB1, RRP7A, RSBN1L, RSPO4, RTBDN, RUNDC3A, RUNX3, RUVBL1, RXRA, RYBP, SACK1F, SCAND1,
SCNN1D, SDF2L1, SEC14L1, SEMA3D, SEMA4D, SEMA6A, SENP2, SENP5, SERP2, SERPINE1, SGSH, SH2B3, SH2D6, SH3BP5, SH3GLB2, SH3PXD2A, SHANK2, SHANK3, SHOX, SIGLEC7, SIRT2, SLC17A5, SLC17A7, SLC1A5, SLC20A1,
SLC22A2, SLC22A23, SLC25A1, SLC25A30, SLC27A3, SLC2A14, SLC2A3, SLC2A6, SLC35C1, SLC35F3, SLC36A1, SLC4A1, SLC7A5, SLC8A1, SLC8A2, SMARCA5, SMC5, SMYD3, SNAP23, SNCB, SNED1, SNRPD1, SNTB2, SNTG2, SNUPN,
SNX2, SOCS1, SOCS3, SORBS1, SORBS2, SOX8, SPAG4, SPATS2, SPEN, SPP1, SPPL2B, SPRED2, SRP72, SRRM1, SRXN1, SSH3, ST3GAL1, ST8SIA6, STARD7, STK39, STOX2, SUPT4H1, SURF4, SYF2, SYNC,
TAF11, TAF4, TBC1D13, TBC1D4, TBCA, TBCD, TCF15, TCF3, TECPR1, TEX261, TFF3, TK2, TLE6, TMC1, TMED10, TMEM106A, TMEM106B, TMEM107, TMEM132E, TMEM175, TMEM179, TMEM229B, TMEM41B, TMEM72, TMEM80,
TNFAIP8, TNFRSF14, TNFSF10, TNFSF15, TNFSF8, TNPO1, TNPO2, TNRC6B, TNS4, TOP1MT, TOX, TP53TG3, TP53TG3B, TPO, TRAF4, TRANK1, TRIB1, TRIM11, TRIM56, TRIP13, TSC22D1, TSLIG3A, TSNAX, TSPAN14, TSPAN5,
TSPY4, TTC23L, TTLL1, TTLL10, TXNDC15, TXNIP, TXNL4A, TXNRD2, U2AF2, UBASH3B, UBC, UBE2D2, UBTD1, ULK3, UMODL1, UNC119, UNC13D, UNC5A, UNC5B, USF1, USP14, USP22, USP4, USP53, VAMP4,
VAV2, VPS13C, VPS37A, VSX1, VTI1A, WDR1, WDR20, WNK2, WNT3, WWOX, WWP1, XKR5, XKR7, ZBTB20, ZBTB46, ZBTB48, ZBTB7A, ZC3H14, ZC3H3, ZC3H7B, ZCCHC3, ZDHHC20, ZDHHC7, ZFPM1, ZFR,
ZG16B, ZMAT4, ZMIZ1, ZNF180, ZNF219, ZNF229, ZNF292, ZNF331, ZNF354A, ZNF414, ZNF428, ZNF433, ZNF48, ZNF492, ZNF521, ZNF526, ZNF540, ZNF552, ZNF595, ZNF609, ZNF623, ZNF628, ZNF668, ZNF670, ZNF679,
ZNF692, ZNF707, ZNF708, ZNF710, ZNF717, ZNF718, ZNF74, ZNF77, ZNF823, ZNF843, ZSCAN10
